Gene set: PMC6443324 F2
Species: Homo sapiens
Database: Enrichr library PFOCR Pathways 2023
Study: PMC6443324
Set type: genes read from a pathway figure of a published paper
Resource: https://pfocr.wikipathways.org/

Genes (13):
FADD, TRAF2, USP8, CBL, RIPK1, HECTD3, CUL3, APAF1, BID, ITCH, MARCHF8, BAX, USP2
